Organism: Rattus norvegicus
Source: Alliance of Genome Resources disease annotations
Evidence codes: IEA electronic annotation; IEP expression pattern

Associated genes (92):
- Birc2 (baculoviral IAP repeat-containing 2): marker via orthology, IEA based on BIRC2 (Hsa)
- Naip5 (NLR family, apoptosis inhibitory protein 5): marker via orthology, IEA based on NAIP (Hsa)
- Plau (plasminogen activator, urokinase): marker via orthology, IEA based on PLAU (Hsa)
- Fgfr4 (fibroblast growth factor receptor 4): implicated via orthology, IEA based on FGFR4 (Hsa)
- H2ax (H2A.X variant histone): marker via orthology, IEA based on H2AX (Hsa)
- Agap2 (ArfGAP with GTPase domain, ankyrin repeat and PH domain 2): marker via orthology, IEA based on AGAP2 (Hsa)
- Atp6v1c1 (ATPase H+ transporting V1 subunit C1): marker via orthology, IEA based on ATP6V1C1 (Hsa)
- Fosl2 (FOS like 2, AP-1 transcription factor subunit): marker via orthology, IEA based on FOSL2 (Hsa)
- Wnt11 (Wnt family member 11): implicated via orthology, IEA based on WNT11 (Hsa)
- Mir155 (microRNA 155): marker via orthology, IEA based on MIR155 (Hsa)
- Egfr (epidermal growth factor receptor): marker via orthology, IEA based on EGFR (Hsa)
- Birc3 (baculoviral IAP repeat-containing 3): marker via orthology, IEA based on BIRC3 (Hsa)
- Ccl12 (C-C motif chemokine ligand 12): implicated via orthology, IEA based on CCL2 (Hsa)
- Ada (adenosine deaminase): marker via orthology, IEA based on ADA (Hsa)
- Cyp1a1 (cytochrome P450, family 1, subfamily a, polypeptide 1): implicated via orthology, IEA based on CYP1A1 (Hsa)
- Ptgis (prostaglandin I2 synthase): marker via orthology, IEA based on PTGIS (Hsa)
- Ttr (transthyretin): marker via orthology, IEA based on TTR (Hsa)
- Cdc73 (cell division cycle 73): marker via orthology, IEA based on CDC73 (Hsa)
- Bhlhe41 (basic helix-loop-helix family, member e41): marker via orthology, IEA based on BHLHE41 (Hsa)
- Mir31 (microRNA 31): marker via orthology, IEA based on MIR31 (Hsa)
- Arpc1b (actin related protein 2/3 complex, subunit 1B): marker via orthology, IEA based on ARPC1B (Hsa)
- Il2 (interleukin 2): implicated via orthology, IEA based on IL2 (Hsa)
- Atm (ATM serine/threonine kinase): marker via orthology, IEA based on ATM (Hsa)
- Rela (RELA proto-oncogene, NF-kB subunit): marker via orthology, IEA based on RELA (Hsa)
- Erbb2 (erb-b2 receptor tyrosine kinase 2): marker via orthology, IEA based on ERBB2 (Hsa)
- Met (MET proto-oncogene, receptor tyrosine kinase): marker via orthology, IEA based on MET (Hsa)
- Ccl2 (C-C motif chemokine ligand 2): implicated via orthology, IEA based on CCL2 (Hsa) | marker, IEP PMID:33411841
- Ezh2 (enhancer of zeste 2 polycomb repressive complex 2 subunit): implicated via orthology, IEA based on EZH2 (Hsa) | marker via orthology, IEA based on EZH2 (Hsa)
- Prdx2 (peroxiredoxin 2): marker via orthology, IEA based on PRDX2 (Hsa)
- Chaf1b (chromatin assembly factor 1 subunit B): marker via orthology, IEA based on CHAF1B (Hsa)
- Tnf (tumor necrosis factor): marker, IEP PMID:33411841
- Calr (calreticulin): marker via orthology, IEA based on CALR (Hsa)
- Birc5 (baculoviral IAP repeat-containing 5): marker via orthology, IEA based on BIRC5 (Hsa)
- Mir221 (microRNA 221): implicated via orthology, IEA based on MIR221 (Hsa)
- Erbb4 (erb-b2 receptor tyrosine kinase 4): marker via orthology, IEA based on ERBB4 (Hsa)
- Cdh1 (cadherin 1): marker via orthology, IEA based on CDH1 (Hsa)
- Gstm2 (glutathione S-transferase mu 2): implicated via orthology, IEA based on GSTM1 (Hsa)
- Axin1 (axin 1): marker via orthology, IEA based on AXIN1 (Hsa)
- Ccr2 (C-C motif chemokine receptor 2): implicated via orthology, IEA based on CCR2 (Hsa)
- Cyp2e1 (cytochrome P450, family 2, subfamily e, polypeptide 1): implicated via orthology, IEA based on CYP2E1 (Hsa)
- Mir187 (microRNA 187): marker via orthology, IEA based on MIR187 (Hsa)
- Tert (telomerase reverse transcriptase): implicated via orthology, IEA based on TERT (Hsa)
- Tp53 (tumor protein p53): implicated via orthology, IEA based on TP53 (Hsa)
- Il10 (interleukin 10): implicated via orthology, IEA based on IL10 (Hsa)
- Jun (Jun proto-oncogene, AP-1 transcription factor subunit): marker via orthology, IEA based on JUN (Hsa)
- Rad21 (RAD21 cohesin complex component): marker via orthology, IEA based on RAD21 (Hsa)
- Il6 (interleukin 6): marker via orthology, IEA based on IL6 (Hsa)
- Fgfr3 (fibroblast growth factor receptor 3): implicated via orthology, IEA based on FGFR3 (Hsa)
- Abl1 (ABL proto-oncogene 1, non-receptor tyrosine kinase): implicated via orthology, IEA based on ABL1 (Hsa)
- Flt3 (Fms related receptor tyrosine kinase 3): marker via orthology, IEA based on FLT3 (Hsa)
- Azgp1 (alpha-2-glycoprotein 1, zinc-binding): marker via orthology, IEA based on AZGP1 (Hsa)
- Mir222 (microRNA 222): implicated via orthology, IEA based on MIR222 (Hsa) | marker via orthology, IEA based on MIR222 (Hsa)
- Brinp2 (BMP/retinoic acid inducible neural specific 2): implicated via orthology, IEA based on BRINP2 (Hsa)
- Il1b (interleukin 1 beta): marker, IEP PMID:33411841
- Camk2n1 (calcium/calmodulin-dependent protein kinase II inhibitor 1): marker via orthology, IEA based on CAMK2N1 (Hsa)
- Slc7a5 (solute carrier family 7 member 5): marker via orthology, IEA based on SLC7A5 (Hsa)
- Ctnnd1 (catenin delta 1): marker via orthology, IEA based on CTNND1 (Hsa)
- Hp (haptoglobin): marker via orthology, IEA based on HP (Hsa)
- Clptm1l (CLPTM1-like): implicated via orthology, IEA based on CLPTM1L (Hsa)
- Naip6 (NLR family, apoptosis inhibitory protein 6): marker via orthology, IEA based on NAIP (Hsa)
- Dock6 (dedicator of cytokinesis 6): marker via orthology, IEA based on DOCK6 (Hsa)
- Tet2 (tet methylcytosine dioxygenase 2): marker via orthology, IEA based on TET2 (Hsa)
- Aldh1a1 (aldehyde dehydrogenase 1 family, member A1): marker via orthology, IEA based on ALDH1A1 (Hsa)
- Mthfr (methylenetetrahydrofolate reductase): implicated via orthology, IEA based on MTHFR (Hsa)
- Kmt2d (lysine methyltransferase 2D): marker via orthology, IEA based on KMT2D (Hsa)
- Gstm1 (glutathione S-transferase mu 1): implicated via orthology, IEA based on GSTM1 (Hsa)
- Daxx (death-domain associated protein): implicated via orthology, IEA based on DAXX (Hsa)
- Serpine1 (serpin family E member 1): marker via orthology, IEA based on SERPINE1 (Hsa)
- Cdkn1a (cyclin-dependent kinase inhibitor 1A): implicated via orthology, IEA based on CDKN1A (Hsa) | marker via orthology, IEA based on CDKN1A (Hsa)
- Ddr1 (discoidin domain receptor tyrosine kinase 1): marker via orthology, IEA based on DDR1 (Hsa)
- Mcph1 (microcephalin 1): marker via orthology, IEA based on MCPH1 (Hsa)
- Bst2 (bone marrow stromal cell antigen 2): marker via orthology, IEA based on BST2 (Hsa)
- Bcl2l1 (Bcl2-like 1): marker via orthology, IEA based on BCL2L1 (Hsa)
- Plcg1 (phospholipase C, gamma 1): marker via orthology, IEA based on PLCG1 (Hsa)
- Cbx2 (chromobox 2): marker via orthology, IEA based on CBX2 (Hsa)
- Sox2 (SRY-box transcription factor 2): marker via orthology, IEA based on SOX2 (Hsa)
- Skp2 (S-phase kinase associated protein 2): marker via orthology, IEA based on SKP2 (Hsa)
- Dnmt3b (DNA methyltransferase 3 beta): marker via orthology, IEA based on DNMT3B (Hsa) | implicated via orthology, IEA based on DNMT3B (Hsa)
- Fat1 (FAT atypical cadherin 1): implicated via orthology, IEA based on FAT1 (Hsa)
- Il13ra2 (interleukin 13 receptor subunit alpha 2): marker via orthology, IEA based on IL13RA2 (Hsa)
- Gsk3b (glycogen synthase kinase 3 beta): implicated via orthology, IEA based on GSK3B (Hsa)
- Arid2 (AT-rich interaction domain 2): marker via orthology, IEA based on ARID2 (Hsa)
- Ddr2 (discoidin domain receptor tyrosine kinase 2): implicated via orthology, IEA based on DDR2 (Hsa)
- Barhl2 (BarH-like homeobox 2): marker via orthology, IEA based on BARHL2 (Hsa)
- Cyp24a1 (cytochrome P450, family 24, subfamily a, polypeptide 1): implicated via orthology, IEA based on CYP24A1 (Hsa)
- Axin2 (axin 2): marker via orthology, IEA based on AXIN2 (Hsa) | implicated via orthology, IEA based on AXIN2 (Hsa)
- Pten (phosphatase and tensin homolog): marker via orthology, IEA based on PTEN (Hsa)
- Gapdh (glyceraldehyde-3-phosphate dehydrogenase): marker, IEP PMID:27375172
- Ptpn13 (protein tyrosine phosphatase, non-receptor type 13): marker via orthology, IEA based on PTPN13 (Hsa)
- Gstp1 (glutathione S-transferase pi 1): marker via orthology, IEA based on GSTP1 (Hsa)
- Mir20a (microRNA 20a): marker via orthology, IEA based on MIR20A (Hsa)
- Junb (JunB proto-oncogene, AP-1 transcription factor subunit): marker via orthology, IEA based on JUNB (Hsa)

Disease: oral squamous cell carcinoma
An oral cavity cancer that has material basis in squamous cells.
Identifier: DOID:0050866
Synonyms: mouth squamous cell carcinoma; OSCC
Parent terms: is a oral cavity cancer; is a Aerodigestive Tract Squamous Cell Carcinoma
